GO term: protein kinase complex
Species: Caenorhabditis elegans
Database: Gene Ontology annotations
Description: A protein complex which is capable of protein kinase activity.
Identifier: GO:1902911
Parent terms: is a transferase complex, transferring phosphorus-containing groups
Child terms with annotated genes: insulin receptor complex (1); nucleotide-activated protein kinase complex (9); Las1 complex (1); serine/threonine protein kinase complex (57)
Aspect: cellular component
Evidence codes: IBA biological aspect of ancestor; IEA electronic annotation; IPI physical interaction

Genes annotated directly (4):
- akt-1 (Serine/threonine-protein kinase akt-1): part of, IPI PMID:15068796; IEA
- akt-2 (Serine/threonine-protein kinase akt-2): part of, IPI PMID:15068796; IEA
- nekl-4 (Serine/threonine-protein kinase D1044.8): part of, IBA
- sgk-1 (Serine/threonine-protein kinase sgk-1): part of, IPI PMID:15068796

Further genes annotated to more specific terms (68):
- kin-10 (Casein kinase II subunit beta)
- cdk-1 (Cyclin-dependent kinase 1)
- F09G2.2 (Protein CNPPD1)
- cyb-2.2 (Cyclin N-terminal domain-containing protein)
- aakb-2 (Association with the SNF1 complex (ASC) domain-containing protein)
- atg-13 (Autophagy-related protein 13 homolog)
- cks-1 (Cyclin-dependent kinases regulatory subunit)
- R02F2.1 (Cyclin-like domain-containing protein)
- kin-1 (cAMP-dependent protein kinase catalytic subunit)
- F47F2.1 (cAMP-dependent protein kinase, catalytic subunit-like)
- unc-51 (Serine/threonine-protein kinase unc-51)
- mnat-1 (CDK-activating kinase assembly factor MAT1)
- gtf-2H2C (General transcription factor IIH subunit 2)
- wrm-1 (Armadillo repeat-containing protein wrm-1)
- daf-2 (Insulin-like receptor subunit beta;Protein kinase domain-containing protein;receptor protein-tyrosine kinase)
- cyd-1 (G1/S-specific cyclin-D)
- epg-9 (Autophagy-related protein 101)
- kin-3 (Casein kinase II subunit alpha)
- T12C9.7 (CYCLIN domain-containing protein;Cyclin-like domain-containing protein)
- Y6B3B.9 (C2H2-type domain-containing protein;TRAM domain-containing protein)
- aakg-3 (CBS domain-containing protein)
- aakg-4 (CBS domain-containing protein)
- cdk-7 (Cyclin-dependent kinase 7)
- cya-1 (G2/mitotic-specific cyclin-A1)
- aakg-1 (CBS domain-containing protein)
- phkg-1 (Protein kinase domain-containing protein;phosphorylase kinase)
- cdka-1 (Cyclin-dependent kinase 5 activator 1)
- cdk-9 (putative cyclin-dependent kinase 9)
- cya-2 (Cyclin-like domain-containing protein)
- lit-1 (Serine/threonine kinase NLK)
- cyh-1 (Cyclin-H)
- epg-7 (Autophagy-related protein 11 C-terminal domain-containing protein)
- gtf-2H1 (BSD domain-containing protein)
- cdc-7 (non-specific serine/threonine protein kinase)
- aak-1 (5'-AMP-activated protein kinase catalytic subunit alpha-1)
- cdk-8 (Cyclin-dependent kinase 8)
- Y71G12B.27 (Cyclin-dependent kinases regulatory subunit)
- cit-1.2 (Cyclin-T1.2)
- gtf-2H4 (General transcription factor IIH subunit 4)
- cye-1 (G1/S-specific cyclin-E)
- sma-6 (Serine/threonine-protein kinase receptor sma-6)
- dyf-18 (Protein kinase domain-containing protein)
- F08F1.9 (Cyclin-like domain-containing protein)
- xpb-1 (General transcription and DNA repair factor IIH helicase/translocase subunit XPB)
- cyb-3 (G2/mitotic-specific cyclin-B3)
- pct-1 (Cyclin-dependent kinase 17)
- cyy-1 (Cyclin-Y)
- F46H5.7 (AMPK1_CBM domain-containing protein)
- daf-1 (Cell surface receptor daf-1)
- kin-2 (cAMP-dependent protein kinase regulatory subunit)
- aakb-1 (5'-AMP-activated protein kinase subunit beta-1)
- phka-1 (Phosphorylase b kinase regulatory subunit;putative phosphorylase b kinase regulatory subunit alpha)
- cdk-14 (Protein kinase domain-containing protein)
- T24A6.1 (GNAT family N-acetyltransferase)
- cit-1.1 (Cyclin-T1.1)
- phkb-1 (Phosphorylase b kinase regulatory subunit)
- gtf-2H3 (General transcription factor IIH subunit 3)
- cdk-12 (Cyclin-dependent kinase 12)
- T07F10.5 (BRCT domain-containing protein)
- cdk-5 (Cyclin-dependent-like kinase 5)
- aakg-2 (CBS domain-containing protein)
- ccnk-1 (Cyclin-like domain-containing protein)
- cyb-1 (G2/mitotic-specific cyclin-B1)
- cdk-2 (Cyclin-dependent kinase 2;cyclin-dependent kinase)
- gtf-2H5 (General transcription and DNA repair factor IIH subunit TFB5)
- cdk-4 (Cyclin-dependent kinase 4 homolog)
- cyb-2.1 (G2/mitotic-specific cyclin-B)
- aak-2 (5'-AMP-activated protein kinase catalytic subunit alpha-2)
